Therapeutic Target Database, clinical trial target

Drugs by highest clinical status
Phase 1: D-20133 (inhibitor)
Terminated: Phosphonate (inhibitor)

Class: Phosphoric diester hydrolase
Target: Phospholipase C (PLC)
